Organism: Homo sapiens
Source: miEAA, GO Annotations indirect mature

microRNAs (16):
- hsa-miR-1-3p
- hsa-miR-204-5p
- hsa-miR-211-5p
- hsa-miR-30a-5p
- hsa-miR-3613-3p
- hsa-miR-3658
- hsa-miR-4282
- hsa-miR-4446-5p
- hsa-miR-4511
- hsa-miR-4755-5p
- hsa-miR-5006-3p
- hsa-miR-520d-5p
- hsa-miR-524-5p
- hsa-miR-548b-3p
- hsa-miR-623
- hsa-miR-6832-3p

microRNA set: ribonuclease MRP activity (GO:0000171)
